# GO0007169 transmembrane receptor protein tyrosine kinase signaling pathway

Organism: Mus musculus
Source: miEAA, miRWalk GO mature

microRNAs (33):
mmu-let-7b-5p, mmu-miR-124-3p, mmu-miR-133a-3p, mmu-miR-136-5p, mmu-miR-149-5p, mmu-miR-155-5p, mmu-miR-15a-5p, mmu-miR-17-5p, mmu-miR-181a-5p, mmu-miR-1a-3p, mmu-miR-200a-3p, mmu-miR-200b-3p, mmu-miR-200c-3p, mmu-miR-205-5p, mmu-miR-219a-5p, mmu-miR-221-3p, mmu-miR-222-3p, mmu-miR-223-3p, mmu-miR-26a-5p, mmu-miR-297a-5p, mmu-miR-301b-3p, mmu-miR-30a-5p, mmu-miR-30e-5p, mmu-miR-324-3p, mmu-miR-340-5p,
mmu-miR-34b-5p, mmu-miR-362-5p, mmu-miR-429-3p, mmu-miR-494-3p, mmu-miR-541-5p, mmu-miR-758-3p, mmu-miR-7b-5p, mmu-miR-9-5p
